folate transmembrane transport
Homo sapiens, Gene Ontology annotations

The process in which a folic acid, or one of its derivatives (dihydrofolate, tetrahydrofolate, methylene-tetrahydrofolate or methyl-tetrahydrofolate) is transported across a membrane.

Identifier: GO:0098838
Parent terms: is a folic acid transport; is a vitamin transmembrane transport; is a carboxylic acid transmembrane transport
Child terms with annotated genes: folate import across plasma membrane (3)
Aspect: biological process
Evidence codes: IDA direct assay; IEA electronic annotation; IMP mutant phenotype

Genes annotated directly (3):
- ABCC5 (ATP binding cassette subfamily C member 5): involved in, IMP PMID:15899835
- SLC19A1 (solute carrier family 19 member 1): involved in, IDA PMID:22554803; IEA
- SLC46A1 (solute carrier family 46 member 1): involved in, IMP (part of response to acidic pH) PMID:17129779; IMP PMID:19074442

Further genes annotated to more specific terms (1):
LRP2
